Organism: Homo sapiens
Source: MSigDB 2026.2.Hs, GO biological process

Members (5):
- TOMM20L (translocase of outer mitochondrial membrane 20 like)
- YBX1 (Y-box binding protein 1)
- TOMM20 (translocase of outer mitochondrial membrane 20)
- XPOT (exportin for tRNA)
- SSB (small RNA binding exonuclease protection factor La)

Set: GOBP_TRNA_TRANSPORT
tRNA transport
Exact source: GO:0051031
